Organism: Homo sapiens
Source: miEAA, NPInter mature

microRNAs (111):
- hsa-miR-103a-2-5p
- hsa-miR-106a-3p
- hsa-miR-106b-3p
- hsa-miR-107
- hsa-miR-1185-5p
- hsa-miR-1206
- hsa-miR-122-3p
- hsa-miR-124-3p
- hsa-miR-126-3p
- hsa-miR-1261
- hsa-miR-1264
- hsa-miR-1286
- hsa-miR-1302
- hsa-miR-1305
- hsa-miR-135a-5p
- hsa-miR-135b-3p
- hsa-miR-141-3p
- hsa-miR-143-3p
- hsa-miR-144-3p
- hsa-miR-155-3p
- hsa-miR-15b-3p
- hsa-miR-17-3p
- hsa-miR-182-3p
- hsa-miR-1825
- hsa-miR-188-3p
- hsa-miR-193b-3p
- hsa-miR-194-3p
- hsa-miR-194-5p
- hsa-miR-200a-3p
- hsa-miR-200b-3p
- hsa-miR-200b-5p
- hsa-miR-200c-3p
- hsa-miR-2052
- hsa-miR-20a-3p
- hsa-miR-20b-3p
- hsa-miR-2113
- hsa-miR-223-3p
- hsa-miR-29b-1-5p
- hsa-miR-29b-2-5p
- hsa-miR-302a-3p
- hsa-miR-302b-3p
- hsa-miR-302c-3p
- hsa-miR-302d-3p
- hsa-miR-302e
- hsa-miR-30c-1-3p
- hsa-miR-30c-2-3p
- hsa-miR-3122
- hsa-miR-3125
- hsa-miR-3126-3p
- hsa-miR-3137
- hsa-miR-3138
- hsa-miR-3148
- hsa-miR-3152-3p
- hsa-miR-3162-5p
- hsa-miR-3167
- hsa-miR-337-3p
- hsa-miR-33a-3p
- hsa-miR-369-3p
- hsa-miR-372-3p
- hsa-miR-373-3p
- hsa-miR-374a-3p
- hsa-miR-374b-3p
- hsa-miR-410-3p
- hsa-miR-4283
- hsa-miR-4288
- hsa-miR-429
- hsa-miR-4298
- hsa-miR-4307
- hsa-miR-4317
- hsa-miR-4325
- hsa-miR-452-3p
- hsa-miR-4676-3p
- hsa-miR-483-3p
- hsa-miR-485-3p
- hsa-miR-489-3p
- hsa-miR-509-3p
- hsa-miR-519d-3p
- hsa-miR-520a-3p
- hsa-miR-520b-3p
- hsa-miR-520c-3p
- hsa-miR-520d-3p
- hsa-miR-520e-3p
- hsa-miR-520f-3p
- hsa-miR-526b-3p
- hsa-miR-532-3p
- hsa-miR-541-3p
- hsa-miR-542-3p
- hsa-miR-548a-3p
- hsa-miR-548c-3p
- hsa-miR-548e-3p
- hsa-miR-548f-3p
- hsa-miR-548t-5p
- hsa-miR-548x-3p
- hsa-miR-550a-5p
- hsa-miR-551b-3p
- hsa-miR-571
- hsa-miR-573
- hsa-miR-576-3p
- hsa-miR-614
- hsa-miR-622
- hsa-miR-640
- hsa-miR-647
- hsa-miR-654-3p
- hsa-miR-664a-3p
- hsa-miR-665
- hsa-miR-675-3p
- hsa-miR-770-5p
- hsa-miR-892b
- hsa-miR-892c-3p
- hsa-miR-93-3p
- hsa-miR-96-3p

microRNA set: PIP4K2A
